TBX1 (T-box transcription factor 1)
Homo sapiens, ChEA3 tissue library, muscle

Content: genes co-expressed with the factor in samples of this tissue

Co-expressed genes (300):
SH2B2, COX6A2, DVL1, MACROD1, LBX1, SCN1B, ZNF784, ASB10, CACNG6, ARX, FAM50B, FXYD1, PPP1R1A, GAMT, CTDNEP1, TMEM143, CNKSR1, PROB1, DYRK1B, LRRC20, HOXC9, ATP5F1D, SEMA6C, LRRC14B, TMEM52,
UBAC1, MAP2K7, ADSS1, KLHL38, IMPA2, FOXO4, MAF1, PLPP7, DUSP26, ZNF865, FHOD1, KCNA7, HOXC10, DMTN, RGMA, CACNG1, DNAJB6, NEURL1, CBX7, LDHD, PPM1J, MAOB, FHL3, CPTP, SGCA,
JSRP1, NOL3, VPS4A, DBNDD2, RTN2, PERM1, TRIM7, EEF1A2, SYPL2, KBTBD13, TMOD4, C19orf47, ACADS, ANKRD23, HADH, CHRNA10, RXRA, ECH1, CRAT, CMBL, RSAD1, MEF2D, ACHE, DHPS, TCF15,
ZNF524, ENDOG, USF2, ASB16, STAC3, DENND4B, NKAIN1, ACADVL, DEXI, ST3GAL3, MRPL38, CHCHD10, GPT, MDH2, MYOZ3, MAP3K10, KCNJ12, PRSS56, RNF157, STK25, IPO13, NFATC1, SOX18, MYLK2, PTP4A3,
CAMK2B, DYNLL2, HIF1AN, RPL3L, ASB12, GOT2, RILP, MRPS24, CARM1, TMEM38A, ILRUN, KANK3, WDR62, UCKL1, USP2, S100A1, CACNB1, CLYBL, FITM1, TADA2B, SMDT1, TCAP, CDNF, UBE2D4, RASA4,
TMEM233, TCEA3, LMO1, D2HGDH, ATG4D, STBD1, TNNC2, TMEM201, KCNJ11, PHYH, QDPR, RNF10, FASTK, ZNRF1, PDE4A, C22orf39, PDK2, ARAF, SAMM50, PEX5, CUEDC1, PRICKLE3, SLC29A2, PEBP4, SEMA4D,
TBC1D17, DNASE1L1, COQ9, DECR2, MAPK12, MAMSTR, ALDH5A1, KCNT1, UBE2QL1, RPUSD4, CKM, P2RY2, C6orf136, PGAM2, KEAP1, CLUH, SBK1, EN1, RASA4B, NDUFB10, ZNF358, MESP1, CIMAP1D, TRIM54, CBFA2T3,
SHISA4, JPH1, GPIHBP1, TECR, SIRT3, HEXD, ANK1, NLRX1, SYNPO, SPSB3, BTBD6, BAG1, ZNF853, GMPR, AVPR2, GYS1, DUSP29, FBXW4, ORAI1, PYGM, TMEM11, GTPBP6, NUDT8, CA4, GIMAP7,
MYADML2, ESRRA, SRRD, CARNS1, PHKG1, UBALD2, MBP, FBP2, TRIP10, FAM220A, SLC25A11, HJV, PPP3CB, RORC, DUSP13B, BIN1, MAPT, TSPAN7, PWWP2B, HOXA10, PGP, TLE2, NRDC, PARVB, COQ8A,
EIF4E3, NMNAT3, TEF, PLAAT1, PACSIN3, IDH2, TESK1, ZNF672, TFEB, LSM10, AKAP1, REPIN1, SLC24A3, MN1, SLC2A4RG, COQ10A, LINGO4, MYPOP, PGM1, WDTC1, GPT2, ST6GALNAC2, DBNDD1, KCNS3, PLA2G4F,
SIX1, ART1, TNNI2, RPP25L, CLEC14A, CLIC5, RP11-64B16.2, MLXIPL, PIP4K2B, STIM1, HHATL, MYOZ1, CUTC, UBL4A, MECR, CFAP46, NGRN, RNF123, AIMP2, SMTNL2, NFIC, GIMAP1, TUBA8, ATP2B2, GID4,
EIF2B5, DUSP28, CRYAB, MOB2, TOB1, FAM89B, SPATA2, CCDC28B, EPS15L1, DCUN1D2, CIMIP2B, MB, MFNG, NDUFS2, RAMP1, FXN, ATP2A1, UBE2B, KIF1C, MVB12B, MID1IP1, SLC38A3, OSBPL1A, POU6F1, PLCD3
